Set: gill filament
Species: Danio rerio
Database: FishEnrichr library Phenotype GeneRIF Predicted zscore
Set type: genes predicted for the term from their co-expression with genes already linked to it

Genes (66):
- ackr3b (atypical chemokine receptor 3b)
- acvrl1 (activin A receptor like type 1)
- adgrg6 (adhesion G protein-coupled receptor G6)
- agr2 (anterior gradient 2)
- and2 (actinodin2)
- anxa3a (annexin A3a)
- aqp3a (aquaporin 3a)
- atp1a1a.2 (ATPase Na+/K+ transporting subunit alpha 1a, tandem duplicate 2)
- bmp2a (bone morphogenetic protein 2a)
- cd2ap (CD2 associated protein)
- cfl1l (cofilin 1 (non-muscle), like)
- clcn2c (chloride voltage-gated channel 2c)
- cldne (claudin e)
- cnn2 (calponin 2)
- cxcl12a (C-X-C motif chemokine ligand 12a)
- cxcl8a (C-X-C motif chemokine ligand 8a)
- cxcl8b.1 (C-X-C motif chemokine ligand 8b, tandem duplicate 1)
- dlx3b (distal-less homeobox 3b)
- erbb3a (erb-b2 receptor tyrosine kinase 3a)
- fgf23 (fibroblast growth factor 23)
- foxi3a (forkhead box I3a)
- foxq1a (forkhead box Q1a)
- foxq1b (forkhead box Q1b)
- gadd45aa (growth arrest and DNA damage inducible alpha a)
- gata3 (GATA binding protein 3)
- grhl1 (grainyhead like transcription factor 1)
- hnf1ba (HNF1 homeobox Ba)
- ifi30a (IFI30 lysosomal thiol reductase a)
- ifitm1 (interferon induced transmembrane protein 1)
- ihha (Indian hedgehog signaling molecule a)
- itga8 (integrin subunit alpha 8)
- itgb3a (integrin subunit beta 3a)
- jag1b (jagged canonical Notch ligand 1b)
- jupa (junction plakoglobin a)
- kitlga (kit ligand a)
- klf2b (KLF transcription factor 2b)
- klf6a (KLF transcription factor 6a)
- kremen1 (kringle containing transmembrane protein 1)
- lum (lumican)
- mmp11a (matrix metallopeptidase 11a)
- mmp11b (matrix metallopeptidase 11b)
- mpx (myeloid-specific peroxidase)
- mvp (major vault protein)
- myh11a (myosin, heavy chain 11a, smooth muscle)
- myo5b (myosin VB)
- net1 (neuroepithelial cell transforming 1)
- nox1 (NADPH oxidase 1)
- optn (optineurin)
- pax1b (paired box 1b)
- pax9 (paired box 9)
- pkp2 (plakophilin 2)
- pmaip1 (phorbol-12-myristate-13-acetate-induced protein 1)
- ptgs2a (prostaglandin-endoperoxide synthase 2a)
- rab1ab (RAB1A, member RAS oncogene family b)
- rbp7a (retinol binding protein 7a, cellular)
- rhbg (Rh family B glycoprotein)
- satb2 (SATB homeobox 2)
- slc12a10.2 (solute carrier family 12 member 10, tandem duplicate 2)
- spint1a (serine peptidase inhibitor, Kunitz type 1 a)
- st3gal7 (ST3 beta-galactoside alpha-2,3-sialyltransferase 7)
- stat3 (signal transducer and activator of transcription 3 (acute-phase response factor))
- tgfb1a (transforming growth factor, beta 1a)
- tnfrsf1a (tumor necrosis factor receptor superfamily, member 1a)
- tp63 (tumor protein p63)
- twist3 (twist3)
- vap (vascular associated protein)
